Structure: basal cell layer of ventral pelvic urethra of male
Species: Mus musculus
Database: Alliance of Genome Resources curated wild-type expression
Identifier: EMAPA:32261
Parent terms: part of epithelium of ventral pelvic urethra of male; part of basal cell layer of pelvic urethra of male
Aspect: anatomical structure

Genes expressed here (42):
- Dnmt1 (DNA methyltransferase 1): (TS24, RNA in situ); (TS23, RNA in situ); 4 more
- Sema3c (sema domain, immunoglobulin domain (Ig), short basic domain, secreted, (semaphorin) 3C): (TS25, RNA in situ) PMID:21905163
- Wnt2 (WNT family member 2): (TS28, RNA in situ)
- Wnt6 (WNT family member 6): (TS28, RNA in situ); (TS25, RNA in situ)
- Tmprss2 (transmembrane protease, serine 2): (TS25, RNA in situ)
- Fgf9 (fibroblast growth factor 9): (TS25, RNA in situ) PMID:21905163; (TS25, RNA in situ)
- Baz2a (bromodomain adjacent to zinc finger domain, 2A): (TS25, RNA in situ) PMID:21905163; (TS25, RNA in situ)
- Itga6 (integrin alpha 6): (TS25, RNA in situ) PMID:21905163; (TS25, RNA in situ)
- Lef1 (lymphoid enhancer binding factor 1): (TS25, RNA in situ) PMID:21905163
- Wdr77 (WD repeat domain 77): (TS25, RNA in situ); (TS25, RNA in situ) PMID:21905163
- Dnmt3b (DNA methyltransferase 3B): (TS24, RNA in situ); (TS23, RNA in situ); 2 more
- Rac1 (Rac family small GTPase 1): (TS25, RNA in situ); (TS25, RNA in situ) PMID:21905163
- Cdh1 (cadherin 1): (TS25, RNA in situ) PMID:21905163; (TS25, RNA in situ); 1 more
- Axin2 (axin 2): (TS25, RNA in situ)
- Rnf187 (ring finger protein 187): (TS25, RNA in situ); (TS25, RNA in situ) PMID:21905163
- Grhl2 (grainyhead like transcription factor 2): (TS25, RNA in situ); (TS25, RNA in situ) PMID:21905163
- Wnt3a (WNT family member 3A): (TS28, RNA in situ); (TS25, RNA in situ)
- Ptk2 (PTK2 protein tyrosine kinase 2): (TS25, RNA in situ) PMID:21905163; (TS25, RNA in situ)
- Wnt4 (WNT family member 4): (TS28, RNA in situ)
- Ror2 (receptor tyrosine kinase-like orphan receptor 2): (TS25, RNA in situ) PMID:21905163; (TS25, RNA in situ)
- Krt14 (keratin 14): (TS25, RNA in situ) PMID:21905163; (TS25, RNA in situ)
- Cd24a (CD24a antigen): (TS25, RNA in situ) PMID:21905163; (TS25, RNA in situ); 1 more
- Wnt16 (WNT family member 16): (TS25, RNA in situ)
- Snai3 (snail family zinc finger 3): (TS25, RNA in situ); (TS25, RNA in situ) PMID:21905163
- Wnt10a (WNT family member 10A): (TS28, RNA in situ); (TS25, RNA in situ)
- Ilf3 (interleukin enhancer binding factor 3): (TS25, RNA in situ); (TS25, RNA in situ) PMID:21905163
- Wnt5a (WNT family member 5A): (TS28, RNA in situ)
- Wnt7b (WNT family member 7B): (TS25, RNA in situ)
- Itga3 (integrin alpha 3): (TS25, RNA in situ) PMID:21905163; (TS25, RNA in situ)
- Pelo (pelota mRNA surveillance and ribosome rescue factor): (TS25, RNA in situ) PMID:21905163; (TS25, RNA in situ)
- Lrp5 (low density lipoprotein receptor-related protein 5): (TS25, RNA in situ); (TS25, RNA in situ) PMID:21905163; 1 more
- Bmi1 (Bmi1 proto-oncogene, polycomb ring finger): (TS25, RNA in situ) PMID:21905163; (TS25, RNA in situ)
- Mbd2 (methyl-CpG binding domain protein 2): (TS24, RNA in situ); (TS23, RNA in situ); 2 more
- Kdm1a (lysine (K)-specific demethylase 1A): (TS27, RNA in situ); (TS25, RNA in situ); 5 more
- Mif (macrophage migration inhibitory factor (glycosylation-inhibiting factor)): (TS25, RNA in situ) PMID:21905163; (TS25, RNA in situ)
- Dnmt3a (DNA methyltransferase 3A): (TS24, RNA in situ); (TS27, RNA in situ); 4 more
- Lrp6 (low density lipoprotein receptor-related protein 6): (TS25, RNA in situ) PMID:21905163
- Eaf2 (ELL associated factor 2): (TS25, RNA in situ) PMID:21905163; (TS25, RNA in situ)
- Sprr1a (small proline-rich protein 1A): (TS28, RNA in situ)
- Krt7 (keratin 7): (TS25, RNA in situ) PMID:21905163; (TS25, RNA in situ)
- Nkx3-1 (NK3 homeobox 1): (TS25, RNA in situ); (TS26, RNA in situ)
- Rgs5 (regulator of G-protein signaling 5): (TS25, RNA in situ) PMID:21905163; (TS25, RNA in situ)
